# Joubert syndrome 31

Organism: Xenopus laevis
Source: Alliance of Genome Resources disease annotations
Evidence codes: IEA electronic annotation

A Joubert syndrome that has material basis in homozygous or compound heterozygous mutation in the CEP120 gene on chromosome 5q23.

Associated genes (1):
- cep120.L (centrosomal protein 120kDa L homeolog): implicated via orthology, IEA based on CEP120 (Hsa)

Identifier: DOID:0080277
Synonyms: JBTS31
Parent terms: is a Joubert syndrome
